Organism: Drosophila melanogaster
Source: Gene Ontology annotations
Aspect: biological process
Evidence codes: IMP mutant phenotype

Genes annotated directly (2):
- nan (nanchung): involved in, IMP PMID:17994098
- wtrw (water witch): involved in, IMP PMID:17994098

Further genes annotated to more specific terms (1):
Obp59a

GO term: response to humidity
Any process that results in a change in state or activity of a cell or an organism (in terms of movement, secretion, enzyme production, gene expression, etc.) as a result of a humidity stimulus, moisture in the atmosphere.
Identifier: GO:0009270
Parent terms: is a response to water
Child terms with annotated genes: response to low humidity (1)
